Gene list: Megalocornea mental retardation syndrome
Species: Homo sapiens
Database: Enrichr library Rare Diseases AutoRIF Gene Lists
Set type: genes associated with a disease
Resource: https://amp.pharm.mssm.edu/geneshot/

Genes (12):
ANG, ATXN1, CHRDL1, ECD, IHH, PNPLA6, POLE, POLR3A, POLR3B, POMC, SCD, SRF
